ACTR3C (Homo sapiens): relations recorded in curated interaction databases

ACTR3C interacts with DND1 (IntAct/BioGRID) [PMID 28514442]; DUSP21 (IntAct/BioGRID) [PMID 28514442]; FOXA1 (BioGRID) [PMID 27926873]; HCRTR2 (BioGRID) [PMID 33961781]; HNRNPL (BioGRID) [PMID 28611215]; ITGB8 (IntAct/BioGRID) [PMID 28514442]; MALL (BioGRID) [PMID 33961781]; PIAS1 (BioGRID) [PMID 34537242]; STN1 (IntAct/BioGRID) [PMID 26186194, 28514442, 33961781].